regulation of complement activation, classical pathway
Homo sapiens, Harmonizome dataset GO Biological Process Annotations 2023

Any process that modulates the frequency, rate or extent of the classical pathway of complement activation. (Gene Ontology, GO_0030450)

Link: http://amigo.geneontology.org/amigo/term/GO_0030450
Set type: biological process
Association: gene-biological process associations from curated gene annotations
Measurement: association by literature curation

Genes (9):
- C4BPB (complement component 4 binding protein beta)
- CR1L (complement C3b/C4b receptor 1 like)
- C4BPA (complement component 4 binding protein alpha)
- CR2 (complement C3d receptor 2)
- TREM2 (triggering receptor expressed on myeloid cells 2)
- CD46 (CD46 molecule)
- SVEP1 (sushi, von Willebrand factor type A, EGF and pentraxin domain containing 1)
- CR1 (complement C3b/C4b receptor 1 (Knops blood group))
- SUSD4 (sushi domain containing 4)
